Organism: Danio rerio
Source: Alliance of Genome Resources disease annotations
Evidence codes: IEA electronic annotation

Associated genes (2):
- slc9a6a (solute carrier family 9 member A6a): implicated via orthology, IEA based on SLC9A6 (Hsa)
- slc9a6b (solute carrier family 9 member 6b): implicated via orthology, IEA based on SLC9A6 (Hsa)

Disease: X-linked female-restricted neurodegenerative disorder with Parkinsonism and cognitive impairment
A Parkinsonism that occurs in females characterized by progressive parkinsonism movement abnormalities associated with variable cognitive impairment and/or psychiatric abnormalities that has material basis in heterozygous mutation in the SLC9A6 gene on chromosome Xq26.
Identifier: DOID:0070827
Synonyms: NDPACX; neurodegenerative disorder, X-linked, female-restricted, with parkinsonism and cognitive impairment
Parent terms: is a X-linked dominant disease; is a Parkinsonism; is a neurodegenerative disease; is a cognitive disorder
